# Bilateral Deafness

Organism: Homo sapiens
Source: DisGeNET, curated associations
Class: Finding

Associated genes (20):
- JAG1 (jagged canonical Notch ligand 1): score 0.30; CTD; 1 papers
- AK2 (adenylate kinase 2): score 0.30; CTD; 1 papers
- BDNF (brain derived neurotrophic factor): score 0.30; CTD; 2 papers
- CACNA1D (calcium voltage-gated channel subunit alpha1 D): score 0.30; CTD; 1 papers
- GJB2 (gap junction protein beta 2): score 0.30; CTD; 1 papers
- GJB3 (gap junction protein beta 3): score 0.30; CTD; 1 papers
- SMAD4 (SMAD family member 4): score 0.30; CTD; 1 papers
- MITF (melanocyte inducing transcription factor): score 0.30; CTD; 1 papers
- NR4A2 (nuclear receptor subfamily 4 group A member 2): score 0.30; CTD; 4 papers
- PAX3 (paired box 3): score 0.30; CTD; 1 papers
- POLD1 (DNA polymerase delta 1, catalytic subunit): score 0.30; CTD; 1 papers
- CDC14A (cell division cycle 14A): score 0.30; CTD; 1 papers
- OTOF (otoferlin): score 0.30; CTD; 1 papers
- CLDN14 (claudin 14): score 0.30; CTD; 1 papers
- PCDH15 (protocadherin related 15): score 0.30; CTD; 1 papers
- ESPN (espin): score 0.30; CTD; 2 papers
- SERAC1 (serine active site containing 1): score 0.30; CTD; 1 papers
- TMTC2 (transmembrane O-mannosyltransferase targeting cadherins 2): score 0.30; CTD; 1 papers
- SLC26A5 (solute carrier family 26 member 5): score 0.30; CTD; 1 papers
- PJVK (pejvakin): score 0.30; CTD; 1 papers

UMLS: C3665473
